microRNA set: poly-ADP-D-ribose modification-dependent protein binding (GO:0160004)
Species: Homo sapiens
Database: miEAA, GO Annotations indirect mature

microRNAs (151):
hsa-miR-100-5p, hsa-miR-4432, hsa-miR-3943, hsa-miR-6807-5p, hsa-miR-650, hsa-miR-4457, hsa-miR-1233-5p, hsa-miR-4768-3p, hsa-miR-4323, hsa-miR-125b-2-3p, hsa-miR-661, hsa-miR-6131, hsa-miR-4786-5p, hsa-miR-455-3p, hsa-miR-3187-3p, hsa-miR-377-5p, hsa-miR-875-3p, hsa-miR-2467-3p, hsa-miR-5189-5p, hsa-miR-939-3p, hsa-miR-4435, hsa-miR-624-3p, hsa-miR-3187-5p, hsa-miR-4478, hsa-miR-4781-3p,
hsa-miR-548ba, hsa-miR-4522, hsa-miR-3677-5p, hsa-miR-484, hsa-miR-6499-3p, hsa-miR-196a-3p, hsa-miR-6073, hsa-miR-3122, hsa-miR-6500-3p, hsa-miR-5589-5p, hsa-miR-615-3p, hsa-miR-6801-5p, hsa-miR-3120-5p, hsa-miR-4767, hsa-miR-3664-5p, hsa-miR-548aw, hsa-miR-6808-5p, hsa-miR-6860, hsa-miR-665, hsa-miR-6778-5p, hsa-miR-6891-5p, hsa-miR-612, hsa-miR-6888-5p, hsa-miR-616-5p, hsa-miR-372-5p,
hsa-miR-548s, hsa-miR-4268, hsa-miR-4261, hsa-miR-4284, hsa-miR-8082, hsa-miR-6746-5p, hsa-miR-1468-3p, hsa-miR-4716-5p, hsa-miR-6510-3p, hsa-miR-1277-5p, hsa-miR-450a-1-3p, hsa-miR-548g-3p, hsa-miR-142-3p, hsa-miR-371b-5p, hsa-miR-3612, hsa-miR-4755-3p, hsa-miR-4505, hsa-miR-1910-3p, hsa-miR-6894-5p, hsa-miR-4683, hsa-miR-6815-5p, hsa-miR-3663-5p, hsa-miR-6513-5p, hsa-miR-371a-5p, hsa-miR-548g-5p,
hsa-miR-3155a, hsa-miR-320a-3p, hsa-miR-6086, hsa-miR-513b-5p, hsa-miR-548av-3p, hsa-miR-6843-3p, hsa-miR-4653-3p, hsa-miR-6502-3p, hsa-miR-6888-3p, hsa-miR-940, hsa-miR-373-5p, hsa-miR-6776-5p, hsa-miR-378a-5p, hsa-miR-3913-5p, hsa-miR-3155b, hsa-miR-4267, hsa-miR-24-3p, hsa-miR-570-5p, hsa-miR-6769a-3p, hsa-miR-6847-3p, hsa-miR-7160-5p, hsa-miR-6893-5p, hsa-miR-4428, hsa-miR-6865-5p, hsa-miR-6849-3p,
hsa-miR-548ag, hsa-miR-4722-5p, hsa-miR-577, hsa-miR-4701-5p, hsa-miR-548f-5p, hsa-miR-548m, hsa-miR-3173-3p, hsa-miR-609, hsa-miR-589-3p, hsa-miR-548x-5p, hsa-miR-6771-5p, hsa-miR-1827, hsa-miR-5787, hsa-miR-6736-3p, hsa-miR-34b-3p, hsa-miR-6832-5p, hsa-miR-5587-5p, hsa-miR-3929, hsa-miR-19b-3p, hsa-miR-6848-3p, hsa-miR-148b-3p, hsa-miR-588, hsa-miR-1285-3p, hsa-miR-6821-3p, hsa-miR-3614-5p,
hsa-miR-4330, hsa-miR-548aj-5p, hsa-miR-1245b-3p, hsa-miR-6884-5p, hsa-miR-6511a-5p, hsa-miR-4455, hsa-miR-5692a, hsa-miR-4534, hsa-miR-33a-3p, hsa-miR-485-5p, hsa-miR-548ai, hsa-miR-6134, hsa-miR-411-5p, hsa-miR-155-5p, hsa-miR-7162-3p, hsa-miR-4307, hsa-miR-4649-3p, hsa-miR-6516-5p, hsa-miR-7854-3p, hsa-miR-6772-5p, hsa-miR-6514-5p, hsa-miR-19a-3p, hsa-miR-197-3p, hsa-miR-4257, hsa-miR-6790-3p,
hsa-miR-181a-5p
